# hsa-miR-708

Organism: Homo sapiens
Source: Harmonizome dataset TargetScan Predicted Nonconserved microRNA Targets
Set type: microRNA
Association: target gene-microRNA associations predicted using nonconserved miRNA seed sequences
Measurement: association by computational motif search

microRNA 708. microRNAs (miRNAs) are short (20-24 nt) non-coding RNAs that are involved in post-transcriptional regulation of gene expression in multicellular organisms by affecting both the stability and translation of mRNAs. miRNAs are transcribed by RNA polymerase II as part of capped and polyadenylated primary transcripts (pri-miRNAs) that can be either protein-coding or non-coding. The primary transcript is cleaved by the Drosha ribonuclease III enzyme to produce an approximately 70-nt stem-loop precursor miRNA (pre-miRNA), which is further cleaved by the cytoplasmic Dicer ribonuclease to generate the mature miRNA and antisense miRNA star (miRNA*) products. The mature miRNA is incorporated into a RNA-induced silencing complex (RISC), which recognizes target mRNAs through imperfect base pairing with the miRNA and most commonly results in translational inhibition or destabilization of the target mRNA. The RefSeq represents the predicted microRNA stem-loop. [provided by RefSeq, Sep 2009] (NCBI Entrez Gene Database, 100126333)

Genes (357):
TMEM170A, SPARC, GSTT2, BAG1, TRIM23, ATP6V1A, ASB5, OSBPL3, RPTN, RLIG1, LSMEM1, MRE11, CEP162, VPS13A, KCNJ1, NPY2R, ATRNL1, MYCBP, GSTT2B, CHRM2, SIK2, CTNNBIP1, FGF23, F2RL2, AGTR2,
CD3G, MAP3K13, EPB41L4A, EIF2B3, PATE4, S1PR1, PREPL, CWF19L1, SKA1, ARL17A, FRA10AC1, ASPA, FOXO1, FKTN, TNS4, SKAP2, HYCC1, CNEP1R1, SNUPN, CPSF2, CSKMT, PTGER3, SIRT3, TMPRSS11D, GLRX,
UPB1, GLYAT, IKBKB, JMJD6, SLC24A1, PAQR4, PAFAH1B2, DDX21, LOC100505478, SPATA8, LOC100129636, HOXB9, SLC2A6, AP5M1, TWIST2, ATAD2B, CD34, ARHGAP44, ADGRG3, PAFAH2, DORIP1, B3GNT9, BEND4, CENPF, ITSN1,
H3-3B, GPR107, DHRS7B, RUFY3, FCAMR, ARMC5, OSBPL9, SLC22A3, GCNT3, ZNF569, SCARB2, SMG7, SEMA4B, TBCB, EXTL3, LBH, FAM107A, CLYBL, GIT2, ITGA10, RAX, WNT5B, LINC02913, SWT1, CCDC198,
LOXL2, ZC3HAV1L, ARHGAP42, ESYT1, KIAA0825, DUOX2, SEMA4F, CCDC71L, MORF4L1, PPFIA1, MRM2, SRSF11, HACE1, SMIM19, WNK3, NSG1, CD276, XAF1, RHBDD3, ABCA5, RSL24D1, DAP, EPM2AIP1, SLC4A11, ZBED1,
MED12L, EFR3B, INPP5D, SPAG1, ZSCAN29, TMED7, PPP6C, MAPK1, ESCO2, HOXA1, ZNF22, AP2B1, ODR4, ZIK1, CDSN, KDM8, USP9Y, RGL1, PAPPA, LCE3D, UNK, HGSNAT, HHAT, KPNB1, LRRK2,
EBLN2, SEMA4G, MAD2L1, CCR1, GMPPA, FNDC7, TRUB1, BAZ1B, KLF17, MORF4L2, LNPK, CBFB, TMEM268, B3GNT3, ALG2, CHD7, TEX14, KRTAP2-3, IER3IP1, DYNC1LI2, CD38, DNAJB14, ERICH1, PPFIA4, DDX4,
OLA1, FSHB, NCAN, PPM1F, BHLHE40, GRIA4, CASP2, SNAP25, ARHGEF38, CROT, BBS10, TMA16, TUBB4A, PPP1R14D, TMCO1, ZKSCAN7, RNF41, SLCO1C1, OR51I1, PSG2, SSX2IP, CEACAM7, ANKRD37, LRRC25, SACM1L,
VAT1L, TRAPPC3L, GFOD1, HOXD8, CAPRIN1, YPEL3, KRT2, PRCC, HAPSTR1, CD33, PIK3IP1, ZNF484, HADHB, ECE2, CPPED1, ALKBH4, FEV, IQGAP1, PHF21A, NELL1, TPMT, SAMD8, CD1A, NR1H4, POTEA,
SRPX2, FBXO45, RBMXL2, SSC4D, OAS2, DNM3, PAK2, KIAA1549L, PTPRR, NUP98, PRKN, MPIG6B, HCRTR1, ZNF436, OLFML3, CDC14A, HNRNPDL, FCRL3, MYO16, AGPAT3, METTL21A, RNF186, LMBR1, SLF1, CDKN2B,
EPB41L1, FAM9A, OR11A1, RRH, C1RL, PDK4, MED24, SF3B4, CDPF1, TMPRSS4, PAPOLA, KBTBD11, PDCD1LG2, JAGN1, AMPH, SRRD, MYOC, PIEZO2, MSANTD2, TRIM26, GPBAR1, VEZF1, PDLIM4, MPZL2, B3GALT4,
NEU3, FMNL3, MYEF2, FAM9B, CASTOR3P, MS4A1, KDM3B, AOPEP, EDEM1, SLC35C1, BTN2A1, CACNA1C, ZBED8, WSB2, AMMECR1, PITX2, PBK, KRT82, ZNF35, LRBA, TANGO2, ZNF662, RUNDC1, FLJ45513, FASLG,
LCORL, CSF3, BET1, DHRS2, SNAP23, CEACAM6, TMPRSS3, RAPGEFL1, SERPINF2, USP12, NT5E, ST7, CNPY4, NEMP1, NT5C3A, C19orf25, RIPPLY3, MED29, C10orf71, RBFA, GDF11, ZKSCAN8, PTGDR2, BTLA, PCYOX1,
ADD2, MPL, TRIM14, SLC38A10, NAV1, VEZT, RMP64, RNASE3, ODF2L, SLC17A9, DHX16, COA8, COPG2, CAMK2D, ZNF157, TAGLN2, SFXN2, NXT2, SYCE2, SNCAIP, GRIK3, NAXD, RFC3, MEOX2, YWHAH,
KAT6A, IER3, SMG1, UBE3C, ENSA, PEAK3, RNASE2

Link: http://www.targetscan.org/cgi-bin/targetscan/vert_70/targetscan.cgi?mirg=hsa-miR-708
